Relations of Homo sapiens KRAS in curated interaction databases, through Pathway Commons (part 1 of 2)

KRAS interacts with AAAS (IntAct/BioGRID) [PMID 30194290]; ABCB1 (BioGRID) [PMID 30639242]; ABCC1 (BioGRID) [PMID 30442766, 30639242, 34079125]; ABCC2 (BioGRID) [PMID 30639242]; ABCC5 (IntAct/BioGRID) [PMID 30194290, 34079125]; ABCD3 (IntAct/BioGRID) [PMID 26496610, 30194290, 34079125]; ABCE1 (BioGRID) [PMID 30442766]; ABHD12 (IntAct/BioGRID) [PMID 30194290]; ABI1 (BioGRID) [PMID 34079125]; ABI2 (BioGRID) [PMID 34079125]; ABL2 (BioGRID) [PMID 34079125]; ABLIM1 (BioGRID) [PMID 34079125]; ACBD3 (BioGRID) [PMID 34079125]; ACIN1 (BioGRID) [PMID 27684187]; ACSL3 (IntAct/BioGRID) [PMID 30194290]; ACSL4 (IntAct/BioGRID) [PMID 30194290]; ACTG1 (BioGRID) [PMID 27684187]; ACTR2 (BioGRID) [PMID 35271311]; ADAM22 (BioGRID) [PMID 34079125]; ADAM9 (IntAct/BioGRID) [PMID 30194290, 30639242, 34079125]; ADCY3 (BioGRID) [PMID 34079125]; ADCY6 (BioGRID) [PMID 30639242, 34079125]; ADCY9 (BioGRID) [PMID 30639242, 34079125]; ADD1 (BioGRID) [PMID 30442766, 34079125]; ADD2 (BioGRID) [PMID 30442766, 34079125].
KRAS interacts with ADD3 (IntAct/BioGRID) [PMID 30194290, 30442766, 30639242, 34079125]; ADGRL1 (BioGRID) [PMID 34079125]; ADGRL2 (BioGRID) [PMID 34079125]; ADH6 (IntAct/BioGRID) [PMID 21988832]; ADIPOR1 (BioGRID) [PMID 34079125]; AFDN (IntAct/BioGRID) [PMID 30194290, 34079125]; AGAP1 (BioGRID) [PMID 34079125]; AGER (BioGRID) [PMID 25341034]; AGR2 (BioGRID) [PMID 30575818]; AHCYL1 (IntAct/BioGRID) [PMID 30194290, 34079125]; AHCYL2 (BioGRID) [PMID 34079125]; AIMP2 (BioGRID) [PMID 35546148]; AKAP12 (IntAct/BioGRID) [PMID 30194290, 34079125]; AKAP5 (IntAct/BioGRID) [PMID 30194290, 30639242, 34079125]; AKT2 (BioGRID) [PMID 34079125]; ALCAM (BioGRID) [PMID 34079125]; ALDH3A2 (IntAct) [PMID 30194290]; AMIGO2 (BioGRID) [PMID 34079125]; ANK2 (BioGRID) [PMID 30639242]; ANK3 (BioGRID) [PMID 34079125]; ANKRD13C (IntAct/BioGRID) [PMID 30194290]; ANKRD26 (IntAct/BioGRID) [PMID 30194290, 30639242, 34079125]; ANKRD50 (IntAct/BioGRID) [PMID 30194290, 34079125]; ANKS1A (BioGRID) [PMID 34079125]; ANKS6 (BioGRID) [PMID 34079125].
KRAS interacts with ANO10 (IntAct/BioGRID) [PMID 30194290]; ANO6 (BioGRID) [PMID 30639242, 34079125]; ANP32A (BioGRID) [PMID 27684187]; ANXA1 (BioGRID) [PMID 30442766]; ANXA13 (BioGRID) [PMID 30442766]; AP2M1 (BioGRID) [PMID 34079125]; AP3M1 (BioGRID) [PMID 34079125]; APBB1 (IntAct/BioGRID) [PMID 30194290, 34079125]; APLP2 (IntAct/BioGRID) [PMID 30194290, 30639242]; APP (IntAct/BioGRID) [PMID 21832049, 30194290, 32814053]; APPL1 (BioGRID) [PMID 35271311]; ARAF (IntAct/BioGRID) [PMID 25416956, 25852190, 28205554, 30194290, 34079125]; ARAP2 (BioGRID) [PMID 34079125]; ARC (IntAct/BioGRID) [PMID 30194290, 34079125]; ARF1 (IntAct/BioGRID) [PMID 27684187, 30194290, 34079125]; ARF4 (IntAct) [PMID 30194290]; ARF6 (IntAct/BioGRID) [PMID 30194290, 34079125]; ARFGAP1 (IntAct) [PMID 30194290]; ARHGAP1 (IntAct/BioGRID) [PMID 30194290, 34079125]; ARHGAP12 (BioGRID) [PMID 34079125]; ARHGAP21 (BioGRID) [PMID 30639242, 34079125]; ARHGAP31 (BioGRID) [PMID 30639242, 34079125]; ARHGAP32 (BioGRID) [PMID 30639242, 34079125]; ARHGAP39 (BioGRID) [PMID 34079125]; ARHGDIA (BioGRID) [PMID 34079125].
KRAS interacts with ARHGEF26 (BioGRID) [PMID 30639242]; ARL1 (BioGRID) [PMID 35271311]; ARL13B (IntAct/BioGRID) [PMID 30194290, 30639242, 34079125]; ARL6IP5 (IntAct/BioGRID) [PMID 27229929, 30194290]; ARNT (BioGRID) [PMID 27684187]; ARPC1A (BioGRID) [PMID 35271311]; ARPC1B (BioGRID) [PMID 35271311]; ARVCF (BioGRID) [PMID 34079125]; ATG16L1 (BioGRID) [PMID 30196744]; ATG2B (IntAct) [PMID 30194290]; ATG9A (IntAct) [PMID 30194290]; ATL1 (IntAct/BioGRID) [PMID 30194290]; ATP10D (BioGRID) [PMID 30639242]; ATP11A (BioGRID) [PMID 30639242, 34079125]; ATP13A3 (BioGRID) [PMID 30639242, 34079125]; ATP1A1 (IntAct/BioGRID) [PMID 30194290, 34079125]; ATP2B1 (IntAct/BioGRID) [PMID 30194290, 30442766, 30639242, 34079125]; ATP2B4 (IntAct/BioGRID) [PMID 30194290, 30442766, 34079125]; ATP5F1A (BioGRID) [PMID 27684187]; ATP6AP2 (IntAct/BioGRID) [PMID 30194290]; ATP7A (BioGRID) [PMID 30442766, 34079125]; AUP1 (IntAct/BioGRID) [PMID 30194290, 30639242]; AURKB (IntAct/BioGRID) [PMID 30194290]; BAG2 (BioGRID) [PMID 27684187]; BAIAP2 (IntAct/BioGRID) [PMID 30194290, 30442766, 30639242, 34079125, 35271311].
KRAS interacts with BAIAP2L1 (BioGRID) [PMID 30639242, 34079125]; BASP1 (BioGRID) [PMID 34079125]; BCAP31 (IntAct/BioGRID) [PMID 30194290, 30639242]; BCAS3 (IntAct/BioGRID) [PMID 25640309]; BCAS4 (BioGRID) [PMID 25640309]; BCL2 (BioGRID/HPRD) [PMID 10490827, 19433448]; BCL2L1 (BioGRID) [PMID 27684187]; BCL2L13 (IntAct/BioGRID) [PMID 30194290]; BLZF1 (IntAct/BioGRID) [PMID 30194290]; BMPR2 (IntAct/BioGRID) [PMID 30194290]; BRAF (IntAct/BioGRID) [PMID 19223544, 27034005, 27684187, 28205554, 28514442, 30194290 and 3 more]; BRIX1 (BioGRID) [PMID 34079125]; BRK1 (BioGRID) [PMID 30442766]; BSDC1 (IntAct) [PMID 30194290]; BSG (IntAct/BioGRID) [PMID 30194290, 30442766, 30639242, 34079125]; BTK (BioGRID) [PMID 30442766]; BTN3A2 (BioGRID) [PMID 34079125]; BTRC (BioGRID) [PMID 24709419]; C1orf131 (IntAct/BioGRID) [PMID 26496610]; C1orf21 (BioGRID) [PMID 34079125]; C1orf226 (BioGRID) [PMID 34079125]; C2CD2L (IntAct/BioGRID) [PMID 30194290, 34079125]; C2CD4C (BioGRID) [PMID 34079125]; C2CD5 (BioGRID) [PMID 34079125]; C2orf72 (BioGRID) [PMID 30639242].
KRAS interacts with C5orf15 (IntAct/BioGRID) [PMID 30194290]; CABLES1 (BioGRID) [PMID 34079125]; CACHD1 (IntAct/BioGRID) [PMID 30194290, 34079125]; CADM1 (IntAct/BioGRID) [PMID 30194290, 30639242, 34079125]; CALM1 (IntAct/BioGRID/HPRD) [PMID 11585916, 12727204, 20802526, 27684187]; CALM2 (IntAct/BioGRID/HPRD) [PMID 11585916, 12727204, 20802526, 27684187]; CALM3 (IntAct/BioGRID/HPRD) [PMID 11585916, 12727204, 20802526, 27684187]; CAMLG (IntAct/BioGRID) [PMID 30194290, 34079125]; CAND1 (BioGRID) [PMID 27684187]; CANX (IntAct/BioGRID) [PMID 30194290]; CAP1 (BioGRID) [PMID 27684187]; CAPZB (BioGRID) [PMID 27684187]; CARMIL1 (BioGRID) [PMID 34079125]; CARMIL2 (BioGRID) [PMID 34079125]; CASK (BioGRID) [PMID 30639242, 34079125]; CASKIN2 (BioGRID) [PMID 34079125]; CAV1 (BioGRID) [PMID 34079125]; CAVIN1 (BioGRID) [PMID 34079125]; CBARP (BioGRID) [PMID 30639242, 34079125]; CCDC25 (BioGRID) [PMID 30639242]; CCDC47 (IntAct/BioGRID) [PMID 30194290, 34079125]; CCDC8 (BioGRID) [PMID 34079125]; CCDC88A (IntAct/BioGRID) [PMID 30194290, 34079125]; CCL5 (IntAct/BioGRID) [PMID 25640309]; CCNB2 (IntAct/BioGRID) [PMID 30194290].
KRAS interacts with CCNY (IntAct/BioGRID) [PMID 30194290, 30639242]; CCNYL1 (BioGRID) [PMID 30639242]; CCP110 (IntAct) [PMID 30194290]; CCT5 (BioGRID) [PMID 27684187]; CCT7 (IntAct/BioGRID) [PMID 21900206]; CD276 (IntAct/BioGRID) [PMID 30194290]; CD44 (BioGRID) [PMID 30639242, 34079125]; CD46 (IntAct/BioGRID) [PMID 30194290]; CD99 (BioGRID) [PMID 34079125]; CDC27 (BioGRID) [PMID 34079125]; CDC42 (IntAct/BioGRID) [PMID 30194290]; CDC42BPA (IntAct/BioGRID) [PMID 30194290, 34079125]; CDC42BPB (BioGRID) [PMID 30639242, 34079125]; CDC42EP1 (IntAct/BioGRID) [PMID 30194290, 30639242, 34079125]; CDC42EP4 (IntAct/BioGRID) [PMID 30194290, 34079125]; CDC5L (BioGRID) [PMID 27684187]; CDCA3 (IntAct/BioGRID) [PMID 30194290, 30442766, 30639242, 34079125]; CDH1 (BioGRID) [PMID 27684187]; CDHR5 (BioGRID) [PMID 30639242]; CDK1 (BioGRID) [PMID 34079125]; CDK14 (BioGRID) [PMID 30639242, 34079125]; CDK16 (IntAct/BioGRID) [PMID 30194290, 34079125]; CDK17 (BioGRID) [PMID 34079125]; CDK4 (IntAct) [PMID 30194290]; CDK8 (IntAct/BioGRID) [PMID 24412244].
KRAS interacts with CDKAL1 (IntAct/BioGRID) [PMID 30194290, 34079125]; CDKL5 (BioGRID) [PMID 30639242]; CELSR2 (BioGRID) [PMID 34079125]; CEMIP2 (IntAct/BioGRID) [PMID 30194290, 34079125]; CEP104 (IntAct/BioGRID) [PMID 30194290]; CEP55 (BioGRID) [PMID 34079125]; CEP89 (BioGRID) [PMID 34079125]; CFTR (IntAct/BioGRID) [PMID 30639242, 36012204]; CHCHD3 (IntAct/BioGRID) [PMID 30194290, 34079125]; CHMP6 (IntAct/BioGRID) [PMID 30194290]; CHMP7 (IntAct/BioGRID) [PMID 30194290]; CHP1 (BioGRID) [PMID 30639242]; CIBAR1 (BioGRID) [PMID 34079125]; CISD1 (IntAct/BioGRID) [PMID 30194290]; CISD2 (IntAct/BioGRID) [PMID 30194290]; CKAP4 (IntAct/BioGRID) [PMID 30194290, 34079125]; CLCC1 (IntAct/BioGRID) [PMID 30194290, 34079125]; CLCN7 (IntAct/BioGRID) [PMID 30194290, 34079125]; CLDN1 (BioGRID) [PMID 30639242, 34079125]; CLDN3 (BioGRID) [PMID 30639242]; CLINT1 (BioGRID) [PMID 34079125]; CNNM3 (IntAct/BioGRID) [PMID 30194290, 30442766, 30639242, 34079125]; CNNM4 (BioGRID) [PMID 34079125]; CNP (IntAct/BioGRID) [PMID 30194290, 34079125]; CNPY3 (BioGRID) [PMID 36966971].
KRAS interacts with COBL (BioGRID) [PMID 30639242]; COL3A1 (BioGRID) [PMID 30639242]; COLEC10 (IntAct/BioGRID) [PMID 30194290]; COPS7B (IntAct/BioGRID) [PMID 26496610]; CORO1C (BioGRID) [PMID 30442766]; CPD (IntAct/BioGRID) [PMID 30194290, 30639242, 34079125]; CPNE3 (BioGRID) [PMID 34079125]; CPNE8 (IntAct/BioGRID) [PMID 30194290, 30639242, 34079125]; CRNN (BioGRID) [PMID 30639242]; CSNK1A1 (BioGRID) [PMID 30639242]; CSNK1G2 (BioGRID) [PMID 34079125]; CSNK1G3 (IntAct/BioGRID) [PMID 30194290, 34079125]; CSPG4 (BioGRID) [PMID 34079125]; CTDSP1 (BioGRID) [PMID 30639242]; CTNNA1 (IntAct/BioGRID) [PMID 30194290, 34079125]; CTNNB1 (IntAct/BioGRID) [PMID 27684187, 30194290, 34079125]; CTNND1 (IntAct/BioGRID) [PMID 30194290, 30639242, 34079125]; CUL3 (BioGRID) [PMID 31337872]; CUX1 (IntAct) [PMID 30194290]; CXADR (IntAct/BioGRID) [PMID 30194290, 30639242, 34079125]; CYB5B (IntAct/BioGRID) [PMID 30194290]; CYB5R1 (IntAct/BioGRID) [PMID 30194290]; CYFIP1 (BioGRID) [PMID 30442766, 34079125]; CYP51A1 (IntAct/BioGRID) [PMID 30194290]; DAB2IP (BioGRID) [PMID 34079125].
KRAS interacts with DAG1 (IntAct/BioGRID) [PMID 30194290, 30639242, 34079125]; DARS1 (BioGRID) [PMID 27684187]; DCBLD1 (IntAct/BioGRID) [PMID 30194290, 30639242, 34079125]; DCUN1D3 (IntAct/BioGRID) [PMID 27684187, 30194290, 30639242]; DDRGK1 (IntAct/BioGRID) [PMID 30194290, 34079125]; DDX24 (BioGRID) [PMID 27684187]; DDX3X (BioGRID) [PMID 27684187]; DDX47 (IntAct/BioGRID) [PMID 21988832]; DDX50 (IntAct/BioGRID) [PMID 21988832]; DEAF1 (IntAct) [PMID 21900206]; DEPDC1B (IntAct/BioGRID) [PMID 30194290, 30639242, 34079125]; DGKD (BioGRID) [PMID 34079125]; DGKH (BioGRID) [PMID 34079125]; DHCR7 (IntAct/BioGRID) [PMID 30194290]; DHFR (IntAct/BioGRID) [PMID 30194290]; DHRS7 (IntAct/BioGRID) [PMID 30194290]; DHX9 (BioGRID) [PMID 27684187]; DIAPH1 (BioGRID) [PMID 34079125]; DIAPH3 (BioGRID) [PMID 34079125]; DIP2A (BioGRID) [PMID 34079125]; DIP2B (BioGRID) [PMID 30639242, 34079125]; DIRAS3 (IntAct/BioGRID) [PMID 25640309]; DLG1 (BioGRID) [PMID 27684187, 30442766, 34079125]; DLG3 (BioGRID) [PMID 30639242, 34079125]; DLG5 (BioGRID) [PMID 34079125].
KRAS interacts with DLGAP4 (IntAct/BioGRID) [PMID 30194290, 34079125]; DNAJA3 (BioGRID) [PMID 18624398]; DNAJC1 (IntAct/BioGRID) [PMID 30194290]; DNAJC16 (BioGRID) [PMID 30639242]; DNM1L (IntAct) [PMID 30194290]; DOCK1 (BioGRID) [PMID 34079125]; DOCK11 (BioGRID) [PMID 34079125]; DOCK5 (BioGRID) [PMID 34079125]; DOCK7 (BioGRID) [PMID 34079125]; DOCK8 (BioGRID) [PMID 30442766]; DOCK9 (BioGRID) [PMID 30639242, 34079125]; DRG1 (IntAct/BioGRID) [PMID 30194290]; DSC2 (IntAct/BioGRID) [PMID 30194290, 34079125]; DSC3 (IntAct/BioGRID) [PMID 30194290]; DSG2 (IntAct/BioGRID) [PMID 30194290, 34079125]; DST (BioGRID) [PMID 34079125]; DTD1 (BioGRID) [PMID 30639242]; DTNA (BioGRID) [PMID 30639242, 34079125]; DUSP22 (BioGRID) [PMID 27432908]; ECPAS (IntAct) [PMID 30194290]; EEF1A1 (IntAct/BioGRID) [PMID 21900206, 27684187]; EEF2 (BioGRID) [PMID 27684187]; EEPD1 (BioGRID) [PMID 34079125]; EFNB1 (IntAct/BioGRID) [PMID 30194290, 34079125]; EFNB2 (IntAct/BioGRID) [PMID 30194290, 34079125].
KRAS interacts with EFNB3 (IntAct/BioGRID) [PMID 30194290, 34079125]; EFR3A (IntAct/BioGRID) [PMID 30194290, 30639242, 34079125]; EFR3B (IntAct/BioGRID) [PMID 30194290, 34079125]; EGFR (IntAct/BioGRID) [PMID 12783862, 30194290, 30639242, 34079125]; EGLN1 (IntAct/BioGRID) [PMID 21988832]; EHBP1 (BioGRID) [PMID 30639242, 34079125]; EHBP1L1 (BioGRID) [PMID 30442766]; EHD1 (IntAct/BioGRID) [PMID 30194290, 30442766, 30639242, 34079125]; EHD4 (BioGRID) [PMID 34079125]; EI24 (IntAct/BioGRID) [PMID 30194290]; EIF2S3 (IntAct/BioGRID) [PMID 27684187, 30194290]; EIF3D (BioGRID) [PMID 27684187]; EIF3E (BioGRID) [PMID 27684187]; EIF3F (IntAct) [PMID 30194290]; EIF4G2 (BioGRID) [PMID 27684187]; ELAVL1 (BioGRID) [PMID 19322201]; ELMOD3 (BioGRID) [PMID 30639242]; EMC1 (BioGRID) [PMID 27342126]; EMC7 (IntAct/BioGRID) [PMID 30194290]; EMC8 (IntAct/BioGRID) [PMID 30194290]; EMD (IntAct/BioGRID) [PMID 30194290, 34079125]; ENO1 (BioGRID) [PMID 27684187]; EPB41 (BioGRID) [PMID 30442766, 34079125]; EPB41L1 (BioGRID) [PMID 30442766, 34079125]; EPB41L2 (IntAct/BioGRID) [PMID 30194290, 30442766, 30639242, 34079125].
KRAS interacts with EPB41L3 (IntAct/BioGRID) [PMID 30194290, 34079125]; EPB41L4B (BioGRID) [PMID 30639242, 34079125]; EPB41L5 (IntAct/BioGRID) [PMID 30194290, 30639242, 34079125]; EPB42 (BioGRID/HPRD) [PMID 3276554]; EPHA1 (BioGRID) [PMID 30639242]; EPHA2 (IntAct/BioGRID) [PMID 30194290, 30639242, 34079125]; EPHA3 (IntAct/BioGRID) [PMID 30194290]; EPHA4 (BioGRID) [PMID 30639242, 34079125]; EPHA7 (BioGRID) [PMID 34079125]; EPHB2 (BioGRID) [PMID 34079125]; EPHB4 (BioGRID) [PMID 34079125]; EPN1 (BioGRID) [PMID 34079125]; EPN2 (IntAct/BioGRID) [PMID 30194290]; EPRS1 (BioGRID) [PMID 27684187]; EPS8 (BioGRID) [PMID 34079125]; ERBB2 (BioGRID) [PMID 34079125]; ERBIN (BioGRID) [PMID 30442766, 30639242, 34079125]; ERH (BioGRID) [PMID 27684187]; ERICH5 (BioGRID) [PMID 34079125]; ESYT1 (IntAct/BioGRID) [PMID 30194290, 34079125]; ESYT2 (IntAct/BioGRID) [PMID 30194290, 30639242, 34079125]; ETFA (IntAct) [PMID 30194290]; EXD2 (BioGRID) [PMID 30639242]; EXOC1 (BioGRID) [PMID 30442766, 34079125]; EXOC3 (BioGRID) [PMID 30639242, 34079125].
KRAS interacts with EXOC4 (IntAct/BioGRID) [PMID 30194290]; F11R (IntAct/BioGRID) [PMID 30194290, 30442766, 30639242, 34079125]; FAF2 (IntAct/BioGRID) [PMID 30194290, 34079125]; FAM114A2 (IntAct) [PMID 30194290]; FAM131B (BioGRID) [PMID 30194290, 30442766, 30639242, 34079125]; FAM135A (BioGRID) [PMID 34079125]; FAM171A1 (BioGRID) [PMID 34079125]; FAM171A2 (IntAct/BioGRID) [PMID 30194290, 34079125]; FAM171B (BioGRID) [PMID 34079125]; FAM219A (BioGRID) [PMID 34079125]; FAM234A (IntAct/BioGRID) [PMID 30194290, 34079125]; FAM83B (BioGRID) [PMID 30639242, 34079125]; FAM83D (IntAct/BioGRID) [PMID 26496610]; FAM83F (BioGRID) [PMID 30639242]; FAM91A1 (IntAct/BioGRID) [PMID 30194290, 34079125]; FANCC (IntAct/BioGRID) [PMID 24412244]; FARP1 (BioGRID) [PMID 30639242, 34079125]; FARP2 (BioGRID) [PMID 34079125]; FBXO5 (IntAct/BioGRID) [PMID 30194290]; FCHO2 (BioGRID) [PMID 30639242, 34079125]; FERMT1 (BioGRID) [PMID 30639242]; FERMT2 (BioGRID) [PMID 30639242, 34079125]; FGD1 (BioGRID) [PMID 34079125]; FGD6 (BioGRID) [PMID 30639242, 34079125]; FGFRL1 (IntAct/BioGRID) [PMID 30194290].
KRAS interacts with FIP1L1 (BioGRID) [PMID 27684187]; FLII (BioGRID) [PMID 27684187]; FLOT1 (IntAct/BioGRID) [PMID 30194290]; FLOT2 (BioGRID) [PMID 30639242, 34079125]; FLRT3 (BioGRID) [PMID 30639242, 34079125]; FLVCR1 (IntAct/BioGRID) [PMID 30194290, 30442766, 30639242, 34079125]; FMN2 (BioGRID) [PMID 34079125]; FMNL2 (BioGRID) [PMID 34079125]; FNBP1 (BioGRID) [PMID 34079125]; FNTA (BIND/HPRD) [PMID 9657673, 12374986]; FNTB (BIND/HPRD) [PMID 9657673, 12374986]; FRAT1 (IntAct/BioGRID) [PMID 26496610]; FRAT2 (IntAct/BioGRID) [PMID 24412244]; FRS2 (BioGRID) [PMID 30639242, 34079125]; FTSJ1 (IntAct/BioGRID) [PMID 30194290, 34079125]; FUNDC2 (IntAct/BioGRID) [PMID 30194290]; G3BP2 (BioGRID) [PMID 27684187]; GAB1 (BioGRID) [PMID 30639242, 34079125]; GAB2 (BioGRID) [PMID 30442766]; GAPDH (BioGRID) [PMID 27684187]; GATAD2A (IntAct/BioGRID) [PMID 26496610]; GEN1 (IntAct/BioGRID) [PMID 30194290, 34079125]; GGCT (BioGRID) [PMID 35271311]; GJA1 (IntAct/BioGRID) [PMID 30194290, 34079125]; GJC1 (IntAct/BioGRID) [PMID 30194290].
KRAS interacts with GNA11 (BioGRID) [PMID 34079125]; GNA12 (BioGRID) [PMID 30639242]; GNA13 (BioGRID) [PMID 34079125]; GNAI2 (BioGRID) [PMID 27684187, 34079125]; GNAI3 (BioGRID) [PMID 27684187, 34079125]; GNAS (IntAct/BioGRID) [PMID 30194290]; GNAT1 (BioGRID) [PMID 30639242]; GNB2 (BioGRID) [PMID 27684187]; GNG5 (BioGRID) [PMID 27684187]; GNL3L (BioGRID) [PMID 30639242]; GOLGA5 (IntAct) [PMID 30194290]; GOLIM4 (IntAct/BioGRID) [PMID 26496610]; GORASP2 (IntAct/BioGRID) [PMID 30194290, 30442766, 34079125]; GOSR1 (IntAct/BioGRID) [PMID 30194290]; GOSR2 (IntAct/BioGRID) [PMID 30194290]; GPR107 (IntAct/BioGRID) [PMID 30194290, 30639242]; GPR31 (IntAct) [PMID 28619714]; GPR50 (IntAct/BioGRID) [PMID 30194290]; GPRC5A (BioGRID) [PMID 30639242, 34079125]; GPRC5B (BioGRID) [PMID 30639242]; GPRC5C (BioGRID) [PMID 34079125]; GPRIN1 (BioGRID) [PMID 34079125]; GPRIN3 (BioGRID) [PMID 34079125]; GRB2 (BioGRID) [PMID 30442766]; GRB7 (IntAct) [PMID 29290818].
KRAS interacts with GRK6 (IntAct/BioGRID) [PMID 30194290]; GRWD1 (BioGRID) [PMID 34079125]; GSPT1 (BioGRID) [PMID 27684187]; GSTA5 (BioGRID) [PMID 30639242]; GTSF1 (BioGRID) [PMID 30442766]; GYPC (BioGRID) [PMID 30442766]; HBZ (BioGRID) [PMID 30442766]; HEMGN (IntAct/BioGRID) [PMID 24412244]; HEPH (BioGRID) [PMID 30442766]; HK1 (IntAct/BioGRID) [PMID 30194290]; HLA-A (IntAct/BioGRID) [PMID 30194290, 34079125]; HLA-C (BioGRID) [PMID 30639242, 34079125]; HM13 (IntAct/BioGRID) [PMID 30194290]; HMOX1 (IntAct/BioGRID) [PMID 30194290]; HMOX2 (IntAct/BioGRID) [PMID 30194290, 30639242]; HNRNPA0 (BioGRID) [PMID 27684187]; HNRNPA2B1 (BioGRID) [PMID 27684187]; HNRNPC (IntAct/BioGRID/HPRD) [PMID 16189514, 27684187]; HNRNPF (BioGRID) [PMID 27684187]; HNRNPK (BioGRID) [PMID 27684187]; HNRNPR (BioGRID) [PMID 27684187]; HRAS (IntAct/BioGRID) [PMID 11857081, 15451670, 30194290, 30442766, 30655611]; HSD17B12 (BioGRID) [PMID 34079125]; HSD17B4 (IntAct) [PMID 30194290]; HSDL2 (IntAct) [PMID 30194290].
KRAS interacts with HSP90AA1 (BioGRID) [PMID 27684187]; HSP90AB1 (BioGRID) [PMID 27684187, 35831314]; HSP90AB2P (BioGRID) [PMID 30442766]; HSPA5 (BioGRID) [PMID 36042349]; HSPA8 (BioGRID) [PMID 27684187]; HSPA9 (BioGRID) [PMID 27684187]; HSPB1 (BioGRID) [PMID 27684187]; HSPD1 (BioGRID) [PMID 27684187]; HYCC1 (IntAct/BioGRID) [PMID 30194290, 34079125]; HYCC2 (IntAct/BioGRID) [PMID 30194290]; IFNGR1 (IntAct/BioGRID) [PMID 30194290, 30639242]; IGF1R (BioGRID) [PMID 27684187, 34079125]; IGF2R (IntAct/BioGRID) [PMID 30194290, 30442766, 30639242, 34079125]; IGFBP3 (IntAct/BioGRID) [PMID 24412244]; IGFBP5 (BioGRID) [PMID 33961781]; IGHMBP2 (BioGRID) [PMID 27684187]; IGSF21 (IntAct/BioGRID) [PMID 21900206]; IGSF3 (BioGRID) [PMID 30639242, 34079125]; IL24 (IntAct/BioGRID) [PMID 25640309]; IL6ST (IntAct/BioGRID) [PMID 30194290, 30639242]; ILDR2 (BioGRID) [PMID 34079125]; INA (BioGRID) [PMID 30639242]; INF2 (BioGRID) [PMID 34079125]; INSR (IntAct/BioGRID) [PMID 30194290, 34079125]; IPMK (BioGRID) [PMID 30639242].
KRAS interacts with IPO5 (BioGRID) [PMID 27684187]; IPO7 (BioGRID) [PMID 27684187]; IQGAP1 (BioGRID) [PMID 34079125]; IQGAP2 (BioGRID) [PMID 30639242, 34079125]; IRS4 (IntAct/BioGRID) [PMID 30194290, 34079125]; ITCH (BioGRID) [PMID 30639242, 34079125]; ITGA2 (BioGRID) [PMID 30639242, 34079125]; ITGA5 (BioGRID) [PMID 30442766, 34079125]; ITGA6 (IntAct/BioGRID) [PMID 30194290, 30639242, 34079125]; ITGB1 (IntAct/BioGRID) [PMID 30194290, 30442766, 30639242, 34079125]; ITGB5 (BioGRID) [PMID 34079125]; ITGB6 (BioGRID) [PMID 30639242]; ITM2B (IntAct/BioGRID) [PMID 30194290]; ITM2C (IntAct/BioGRID) [PMID 30194290]; ITSN1 (BioGRID) [PMID 34079125]; JAG1 (BioGRID) [PMID 34079125]; JAG2 (BioGRID) [PMID 34079125]; JAM3 (IntAct/BioGRID) [PMID 30194290, 34079125]; JPH1 (IntAct/BioGRID) [PMID 30194290, 30639242, 34079125]; JUP (IntAct/BioGRID) [PMID 27684187, 30194290, 34079125]; KCNB2 (BioGRID) [PMID 34079125]; KDF1 (BioGRID) [PMID 30639242]; KIAA0040 (BioGRID) [PMID 34079125]; KIAA0319L (IntAct/BioGRID) [PMID 30194290]; KIAA1217 (BioGRID) [PMID 34079125].
KRAS interacts with KIAA1549 (BioGRID) [PMID 27034005, 27684187, 28205554, 28514442, 30194290, 31980649 and 2 more]; KIDINS220 (IntAct/BioGRID) [PMID 30194290, 34079125]; KIF16B (BioGRID) [PMID 30639242]; KIRREL1 (IntAct/BioGRID) [PMID 30194290, 30639242, 34079125]; KLC1 (BioGRID) [PMID 27684187]; KLRG2 (IntAct/BioGRID) [PMID 30194290]; KPNA2 (BioGRID) [PMID 27684187, 34079125]; KRIT1 (BioGRID) [PMID 34079125]; KTN1 (IntAct/BioGRID) [PMID 30194290]; LAMTOR1 (IntAct/BioGRID) [PMID 30194290, 34079125]; LAMTOR5 (BioGRID) [PMID 30442766]; LBR (IntAct/BioGRID) [PMID 30194290, 34079125]; LCP1 (BioGRID) [PMID 30442766]; LEMD3 (IntAct/BioGRID) [PMID 30194290, 30639242, 34079125]; LGALS3 (BioGRID) [PMID 27684187]; LIMA1 (IntAct/BioGRID) [PMID 26496610]; LLGL1 (IntAct/BioGRID) [PMID 30194290, 30442766, 30639242, 34079125]; LLGL2 (BioGRID) [PMID 30639242, 34079125]; LMAN1 (IntAct/BioGRID) [PMID 30194290, 34079125]; LMNB1 (IntAct/BioGRID) [PMID 30194290, 34079125]; LMO7 (BioGRID) [PMID 27684187]; LNPEP (IntAct/BioGRID) [PMID 30194290, 30442766, 34079125]; LNPK (IntAct/BioGRID) [PMID 30194290]; LPAR1 (IntAct/BioGRID) [PMID 21988832]; LPCAT1 (IntAct/BioGRID) [PMID 30194290].
KRAS interacts with LRP2 (BioGRID) [PMID 34079125]; LRP4 (BioGRID) [PMID 34079125]; LRP6 (IntAct/BioGRID) [PMID 30194290]; LRP8 (BioGRID) [PMID 34079125]; LRRC1 (BioGRID) [PMID 34079125]; LRRC4B (BioGRID) [PMID 34079125]; LRRC57 (IntAct/BioGRID) [PMID 30194290, 30639242, 34079125]; LRRC59 (IntAct/BioGRID) [PMID 30194290]; LRRC8A (BioGRID) [PMID 34079125]; LSM11 (IntAct/BioGRID) [PMID 26496610]; LSR (IntAct/BioGRID) [PMID 30194290, 30442766, 30639242, 34079125]; LYN (IntAct/BioGRID) [PMID 30194290, 30442766, 30639242, 34079125]; LYPD4 (IntAct/BioGRID) [PMID 27229929]; LZTR1 (IntAct/BioGRID) [PMID 30194290, 30442762, 30442766, 30872527, 31337872, 34079125]; LZTS2 (BioGRID) [PMID 34079125]; MACF1 (IntAct/BioGRID) [PMID 30194290, 34079125]; MACO1 (BioGRID) [PMID 34079125]; MAGI1 (BioGRID) [PMID 30639242]; MAGOH (BioGRID) [PMID 27684187]; MAP2K1 (IntAct/BioGRID) [PMID 27684187, 31980649]; MAP3K21 (BioGRID) [PMID 34079125]; MAP4K3 (IntAct/BioGRID) [PMID 30194290]; MAP4K4 (IntAct/BioGRID) [PMID 30194290, 30442766, 30639242, 34079125]; MAP4K5 (BioGRID) [PMID 34079125]; MAPK1 (BioGRID) [PMID 10958680].
KRAS interacts with MAPK12 (BioGRID) [PMID 35831314]; MAPK13 (BioGRID) [PMID 30639242]; MAPKAP1 (BioGRID) [PMID 30639242, 34079125]; MAPT (IntAct) [PMID 35063084]; MARCKS (IntAct/BioGRID) [PMID 30194290, 34079125]; MARCKSL1 (IntAct/BioGRID) [PMID 30194290, 30442766, 30639242, 34079125]; MARF1 (BioGRID) [PMID 35271311]; MARK1 (IntAct/BioGRID) [PMID 30194290, 34079125]; MARK2 (IntAct/BioGRID) [PMID 30194290, 30442766, 30639242, 34079125, 35271311]; MARK3 (IntAct/BioGRID) [PMID 30194290, 30442766, 30639242, 34079125]; MARVELD2 (IntAct/BioGRID) [PMID 30194290, 34079125]; MBOAT7 (IntAct/BioGRID) [PMID 30194290, 30639242]; MCAM (IntAct/BioGRID) [PMID 30194290, 30639242, 34079125]; MCL1 (IntAct/BioGRID) [PMID 30194290]; MDFI (BioGRID) [PMID 25416956]; MDH2 (IntAct/BioGRID) [PMID 30194290]; MEAK7 (IntAct/BioGRID) [PMID 30194290, 30639242, 34079125]; MED4 (IntAct/BioGRID) [PMID 26496610]; MET (BioGRID) [PMID 34079125]; MFAP3L (BioGRID) [PMID 34079125]; MICAL3 (BioGRID) [PMID 30639242, 34079125]; MICALL1 (BioGRID) [PMID 34079125]; MINK1 (IntAct/BioGRID) [PMID 30194290, 30442766, 34079125]; MMGT1 (IntAct/BioGRID) [PMID 27342126, 30194290]; MOCS2 (IntAct/BioGRID) [PMID 25640309].
KRAS interacts with MPHOSPH10 (BioGRID) [PMID 27684187]; MPP1 (BioGRID) [PMID 30442766, 30639242, 34079125]; MPP7 (IntAct/BioGRID) [PMID 30194290, 30639242, 34079125]; MPZL1 (IntAct/BioGRID) [PMID 30194290, 30442766, 30639242, 34079125]; MPZL2 (BioGRID) [PMID 30639242]; MRPL38 (BioGRID) [PMID 33961781]; MSN (BioGRID) [PMID 30442766]; MT-CO3 (IntAct/BioGRID) [PMID 25640309]; MT-CYB (IntAct/BioGRID) [PMID 25640309]; MTCH2 (BioGRID) [PMID 27684187]; MTM1 (IntAct/BioGRID) [PMID 30194290]; MTMR1 (BioGRID) [PMID 34079125]; MTMR10 (BioGRID) [PMID 30639242, 34079125]; MTOR (BioGRID) [PMID 30639242, 34079125]; MTR (IntAct) [PMID 30194290]; MVB12A (IntAct/BioGRID) [PMID 30194290]; MYH10 (BioGRID) [PMID 27684187]; MYH9 (BioGRID) [PMID 27684187]; MYL6 (BioGRID) [PMID 27684187]; MYO18A (BioGRID) [PMID 34079125]; MYO1B (IntAct/BioGRID) [PMID 30194290]; MYO1D (BioGRID) [PMID 34079125]; MYO1E (BioGRID) [PMID 30639242]; NAV2 (BioGRID) [PMID 30639242]; NCAM1 (IntAct/BioGRID) [PMID 30194290, 34079125].
KRAS interacts with NCBP2AS2 (IntAct/BioGRID) [PMID 26496610]; NCKAP1 (BioGRID) [PMID 34079125]; NCKAP5L (BioGRID) [PMID 34079125]; NCL (BioGRID) [PMID 27684187]; NDC1 (IntAct/BioGRID) [PMID 30194290, 34079125]; NDRG1 (IntAct/BioGRID) [PMID 30194290, 34079125]; NDRG3 (IntAct/BioGRID) [PMID 30194290, 30639242, 34079125]; NDUFA13 (IntAct/BioGRID) [PMID 27229929]; NDUFAF2 (IntAct/BioGRID) [PMID 30194290, 30639242, 34079125]; NECTIN1 (IntAct/BioGRID) [PMID 30194290]; NECTIN2 (IntAct/BioGRID) [PMID 30194290, 30442766, 30639242, 34079125]; NECTIN3 (IntAct/BioGRID) [PMID 30194290, 30639242]; NEO1 (IntAct/BioGRID) [PMID 30194290]; NF1 (IntAct/BioGRID) [PMID 30194290, 30639242, 34079125]; NF2 (IntAct/BioGRID) [PMID 30194290, 30639242, 34079125]; NHERF2 (IntAct/BioGRID) [PMID 30194290, 34079125]; NHSL3 (IntAct/BioGRID) [PMID 30194290, 30442766, 34079125]; NIBAN2 (BioGRID) [PMID 26721396, 30442766, 30639242, 34079125]; NIPSNAP3A (BioGRID) [PMID 35831314]; NISCH (BioGRID) [PMID 34079125]; NKRF (BioGRID) [PMID 27684187]; NLGN1 (BioGRID) [PMID 34079125]; NOS1AP (BioGRID) [PMID 34079125]; NOTCH1 (IntAct/BioGRID) [PMID 30194290, 30442766, 34079125]; NOTCH2 (IntAct/BioGRID) [PMID 30194290, 34079125].